Organism: Mus musculus
Source: miEAA, GO Annotations indirect mature

microRNAs (55):
- mmu-let-7b-5p
- mmu-miR-1192
- mmu-miR-128-3p
- mmu-miR-149-5p
- mmu-miR-155-3p
- mmu-miR-15a-5p
- mmu-miR-181a-5p
- mmu-miR-181b-5p
- mmu-miR-185-5p
- mmu-miR-190a-5p
- mmu-miR-1927
- mmu-miR-1955-3p
- mmu-miR-1983
- mmu-miR-19b-3p
- mmu-miR-1a-3p
- mmu-miR-24-3p
- mmu-miR-26a-5p
- mmu-miR-290a-3p
- mmu-miR-290a-5p
- mmu-miR-292a-3p
- mmu-miR-292a-5p
- mmu-miR-297a-5p
- mmu-miR-29a-3p
- mmu-miR-29b-3p
- mmu-miR-29c-3p
- mmu-miR-3102-3p
- mmu-miR-320-3p
- mmu-miR-324-3p
- mmu-miR-326-3p
- mmu-miR-329-3p
- mmu-miR-330-5p
- mmu-miR-335-3p
- mmu-miR-340-5p
- mmu-miR-3473a
- mmu-miR-350-3p
- mmu-miR-362-3p
- mmu-miR-362-5p
- mmu-miR-378a-3p
- mmu-miR-412-3p
- mmu-miR-425-5p
- mmu-miR-466f-3p
- mmu-miR-466i-3p
- mmu-miR-466m-3p
- mmu-miR-466o-3p
- mmu-miR-467a-5p
- mmu-miR-495-3p
- mmu-miR-5101
- mmu-miR-669h-3p
- mmu-miR-669k-3p
- mmu-miR-703
- mmu-miR-741-3p
- mmu-miR-758-3p
- mmu-miR-759
- mmu-miR-882
- mmu-miR-9-5p

microRNA set: protein folding chaperone (GO:0044183)
